Disease: Splenic Neoplasms
Species: Homo sapiens
Database: Rat Genome Database disease ontology annotations
Description: Tumors or cancer of the SPLEEN.
Identifier: DOID:9005343
Synonyms: spleen neoplasm; spleen neoplasms; splenic neoplasm
Parent terms: is a splenic disease; is a Neoplasms by Site
Child terms with annotated genes: spleen cancer (2)
Evidence codes: EXP inferred from experiment

Genes annotated directly (1):
- HRAS (HRas proto-oncogene, GTPase): EXP from CTD PMID:26558449

Further genes annotated to more specific terms (2):
CD79B RAMP2
